Organism: Homo sapiens
Source: Human Phenotype Ontology gene annotations

Genes with this phenotype in their diseases (4):
- BORCS5 (BLOC-1 related complex subunit 5): Infantile osteopetrosis with neuroaxonal dysplasia (ORPHA:85179, frequent)
- CSF1R (colony stimulating factor 1 receptor): brain abnormalities, neurodegeneration, and dysosteosclerosis (OMIM:618476, 4/4)
- HHAT (hedgehog acyltransferase): Chondrodysplasia-difference of sex development syndrome (ORPHA:1422, very frequent)
- RBL2 (RB transcriptional corepressor like 2): Brunet-Wagner neurodevelopmental syndrome (OMIM:619690, 2/2)

Further genes annotated to more specific terms (4):
HGSNAT, NAGLU, SGSH, VCP

Phenotype: Increased skull ossification
An increase in the magnitude or amount of ossification of the skull.
Identifier: HP:0004330
Synonyms: Hyperossification of skull; Hyperostosis of skull; Sclerosis of bones of skull; Sclerosis of skull
Parent terms: is a Abnormality of skull ossification; is a Increased bone mineral density
Child terms with annotated genes: Dense calvaria (3); Increased spinal bone density (1)
